# atrophy

Organism: Homo sapiens
Source: Harmonizome dataset GeneRIF Biological Term Annotations
Set type: biological term
Association: gene-biological term associations from literature-supported statements describing functions of genes
Measurement: association by literature curation

Genes (256):
MPO AMBP CNGB3 UBB MIF MT-ND5 BCL2 RS1 VIM STXBP5L PPARG TGFB1 FBXO32 SLC9A1 ANKK1 OPA3 ATN1 CFH POLG ABCA4 RRAD MYOT SOD1 BCL2L1 TUBB4A
CXCL8 ATXN8OS LTA MIR146A SIRT2 VRK1 ACSL5 HTRA1 BDNF CHIA TGM2 GRN GBA1 STAT5A CCDC88C ABRA DNMT1 GAST TLR3 CFHR3 AQP4 GARS1 GLRX5 HAVCR1 ATXN1
GZMB APP NEFL GEMIN2 ACE ZNF592 KDSR DAPK1 PPP2R2B SMN2 SPTBN2 SYNCRIP SDC1 IFIH1 MMP7 CFHR1 APTX MYL2 OPA1 NR2F1 NGF MAPT DNM1L NTF4 MTHFR
MBL2 PITX3 NBAS DMPK MT3 NMNAT1 GSTP1 CX3CR1 HTT NEWENTRY PGA3 GH1 BICD2 CAST HIGD1A NOS1 IL6 FOXO3 HNRNPM DRD2 TMEM126A UBA1 MMP2 SPG7 IGF1
PRKCH COQ2 TLR2 PTPN11 CDX2 PEX10 GHRL LMNA MSTN CFTR ATXN3 HLA-DRB1 TSC1 MTOR OGA TK2 FERMT1 S100B C9orf72 HPGDS CCL2 GDNF RUNX3 IGHMBP2 CHM
ASAH1 SCO2 CBLB RDH12 DPP6 MIR27A ATXN2 CALB1 COPA PKD1L2 GDF15 TARDBP IL1B YY1 SPTAN1 CLU LETM1 TPPP DDIT4 PGC NTN1 NOLC1 TRIM63 TGFBR2 AZF1
SNCA GBE1 C3 OCLN GSTM3 SETX OAT TLR4 APOE ITPR1 MYOG RBP1 GOLM1 CACNA1F LTB MPZ SHH FUS YWHAB HLA-DQB1 GSK3B SEPSECS MUSK DYSF FGFR1OP2
DDX20 ARMS2 AKT1 TRPV4 WDR81 IFNG SYT14 HSPG2 PRKN NAIP CRYAB ATM GNA12 MYD88 AR MED17 MIR9-1 ANO10 CRB1 COL2A1 AICDA LRRK2 CLPB CFAP418 YAP1
HDAC1 RYR1 SMN1 PPP1R1B MFN2 H4C16 CAPN3 WFS1 TRA2B LOC647859 DBH SORL1 SHC2 SQSTM1 FOXO1 RB1CC1 PTGS2 CACNA1A HDAC6 FASLG AZGP1 C1QTNF5 TNF PRL ORAI1
PLA2G6 CXCL12 HLA-B GEMIN4 KLF7 PINK1 IL2 GFAP NLRP3 TEAD1 GTF2H2 CRP PDYN SREBF1 MME NOD1 IL17A FBXO7 FHL1 ICAM1 PLS3 PRSS1 FAS MERTK TFEB
HRH2 DICER1 MTRFR DYNC1H1 SERF1A PDHA1
